# TIGIT

Organism: Homo sapiens
Source: miEAA, miRTarBase mature

microRNAs (20):
- hsa-miR-185-5p
- hsa-miR-3134
- hsa-miR-329-3p
- hsa-miR-362-3p
- hsa-miR-383-3p
- hsa-miR-3941
- hsa-miR-4306
- hsa-miR-4534
- hsa-miR-4644
- hsa-miR-4777-3p
- hsa-miR-4789-3p
- hsa-miR-5189-3p
- hsa-miR-5192
- hsa-miR-548g-3p
- hsa-miR-603
- hsa-miR-6784-3p
- hsa-miR-6802-3p
- hsa-miR-6862-3p
- hsa-miR-8082
- hsa-miR-8485
